Fli1 (Fli1 proto-oncogene, ETS transcription factor) (part 2 of 5)
Mus musculus, TFLink, small- and large-scale evidence

Targets, continued:
Havcr2, Nrip1, Pofut2, Zfp641, 4930519G04Rik, Twf1, Bud31, C1ql3, Gja4, Oog3, Gm2897, Opa3, Eif3j1, Ndufa6, Anxa5, Cstdc2, Rcan1, Luc7l, Kif7, Mtcl1, Mdc1, Aifm2, Caly, Ccn2, Rab11fip1,
Nupr2, Smpdl3b, Apoo, Rnh1, Tbpl1, Tlcd4, Mblac2, Tmx1, Ap5s1, Pnliprp2, Map1a, Syndig1, Dek, Eif2d, Mpdz, Nlk, Sult5a1, Deup1, Akt1, Cep72, Atg4c, Hsd17b8, Was, Lhfpl2, Gm7489,
Pcyox1, Tbc1d13, Pagr1a, Gm11168, Hsf2, Ssbp1, Pnpla3, Nprl2, Ppat, Gclc, Ehd3, Xrcc3, Arhgef5, Tecpr2, As3mt, Mapk10, Zfp273, Nr4a1, Nipa2, Cct6b, Ncf1, Tmem176b, Plxnb2, Rps13, Dlg1,
Lats1, Pcgf3, Tnfaip8l3, Prex1, Klk6, Krt23, Xrra1, Fitm1, Ccdc112, Chek1, Hcfc1r1, Rae1, Cfap77, Dbpht2, Itgad, U2surp, Ncan, Zdhhc18, Nudt1, Fst, Tuba1c, Lpgat1, Prlhr, Adck2, Prss53,
Map4k4, Slc9a6, Prss45, Uba3, Cradd, Tsn, Adora3, Greb1, Wac, St3gal6, Kcnf1, Gm10720, Gk5, Itfg1, Setd3, Spem2, Prag1, Ankef1, Emilin2, Fndc10, Klk1b9, Sox17, Syt2, Sgo1, Swt1,
Tomm40l, Kcnj8, Rbpms, Prss41, Anapc16, Sprr2e, Rnf170, Kdm5a, Stard3nl, Cldn23, Celsr3, Esf1, Acte1, Nemp1, Tbx6, Hdgf, Fbxo11, Ppbp, Tnfaip8, Sos2, Gpr4, Pou4f3, Mfap1b, Timm22, Gckr,
Ct55, Cep126, Erln, Ccdc157, Tlr13, Gm17324, Clec10a, Zfp3, Gli1, Psma5, Nfrkb, Spry2, Nktr, Becn2, Cfap97d2, Grin2b, Olfml2a, Plagl1, Zfp507, Kiss1, Nars1, Ppic, Chchd3, Ap3s2, Mrpl46,
Slc9a3, Tspan5, Slc2a3, Rgs9, Irf6, Bco1, Pclaf, Pnpo, Fpgt, Mtrf1l, Slc6a9, Edf1, Irf3, Col15a1, Cntn2, Gsto1, Tctn1, Or2y1, Upf3a, Bag5, Npy5r, Pde11a, Fam199x, Ago2, Map3k5,
Mphosph8, Wsb2, Slc26a4, Asap3, Rac1, Cdk2ap1, Ighmbp2, Snca, Selenom, C4b, Zbtb18, Tmem169, Mgst2, Gpc2, Gfra4, Snrpb2, Sf3a2, Tgfbr3, Ccser2, Npm2, Trpc1, Rnf5, Serpinb9, Slc9a4, Ncapg,
Anapc4, Mob3b, Esd, Cenpc1, Adgrg6, Ppp1r14c, Gm19426, Ints1, Tmem60, Safb2, Pcdhga7, B4galt6, Fam204a, Fosl2, Dapk3, Zdhhc21, Trit1, Mgat3, Kif24, Zbtb22, Pnkp, Zfp282, Dennd4c, Fn3krp, Slc7a4,
Nsf, Hnrnpa1, Tex53, Cd68, Tcf4, Igkv9-120, Crnkl1, Gabra1, Wdr55, Jaml, Bach1, Jchain, Ubxn2a, Rps28, Dgat2, Lrp8, Tinf2, Wdr81, Zfp112, Afap1l2, Grb10, Pcyt2, Gm28036, Tmem45a, P3h3,
Cd209d, 4930447A16Rik, Card6, Mpi, Siglecl2, Zdhhc2, Padi1, Tfg, Smn1, Prlh, Lysmd1, Iba57, Guca2a, Suv39h1, Ackr2, Taldo1, Gpr183, Ankrd45, Zfand3, Ankrd17, Myo3a, Haus5, Taf5l, Aaas, Ints13,
Cacna1h, Ppa1, Mapk8, Pcyt1b, Or2av9, Mto1, Atg4b, Mtmr6, Rnf220, Dnajc1, St8sia6, Scn2a, Fbxl13, Usp48, Rnf43, Ogfr, Usp14, Or2t1, Homer2, Snx21, Chrnd, Polr3d, Slc36a4, Lpin3, Gucd1,
9130008F23Rik, Tatdn3, Pdcd2, C2cd2l, Pcbd2, Vegfc, Foxk1, Sat2, Mterf2, Slamf6, Msgn1, Agbl4, Irf8, Cyp4f18, Timp3, Kif3c, Cd69, Abcg2, Fam221b, Cycs, Mzf1, Flvcr1, Cox5b, Mtor, Rabl3,
Rgs10, AY761185, Mrc1, Zfp109, Colgalt2, Parp6, Ptpn7, Fbxo7, Scaf11, Ankle1, Nol11, Abhd14a, Cct8, Hprt1, Kifbp, Fam217b, Nxf1, Als2, Dapk1, Srl, Zfp119b, Spire2, Itgax, Ccl2, Dnah11,
Kctd15, Ten1, Cacng3, Ppp4r2, Cpxm1, Itln1, Commd2, Zfp959, Dcaf1, Pfn1, 2310057M21Rik, Eri3, Cyp4f13, Srr, Pwp2, Drc8, Cdr2, Csf1r, Fam222a, Ptges3l, Dynlt3, Gsk3b, Gpr84, Fndc3a, Fzd10,
Eif5, Glt8d1, Hdhd5, Mvp, Spmip2, Sh2b3, Dbr1, Mgat4d, Pcdh15, Gm11939, Rmi2, Prkaa1, Dmrt1, Akip1, 3100002H09Rik, Zgrf1, E2f4, Elavl3, Rabggta, Chmp1b2, Zfp799, Grk3, Vac14, Idh3g, Mndal,
Rpl38, Ccdc187, 4930408O17Rik, Mdga2, Acy1, Phf21a, Galnt3, Ubc, Eif3f, Hnrnph1, Hspa5, Pdgfrb, Dmxl2, Icam1, Dnajb11, Copb1, Hpdl, Fgf11, Polr1f, Reln, Prmt3, Igfbp3, Stx7, Slc38a9, Slc47a1,
Ppp2r3c, Isg20l2, Eya3, Phactr2, Zmynd8, Prpf39, Trappc14, Acox3, C2cd4c, Igsf8, Rnps1, Mpzl3, Usp42, Armcx4, Tagln, Klhl21, 7530416G11Rik, Ca15, Akr1b8, Prxl2a, Fbxo42, Macrod2, Mal2, Gata2, Pwwp2a,
Clgn, Zfp526, Crtam, Dpm2, Slc25a1, Art5, Hivep2, Tmie, Cd38, Coro6, Pipox, Vegfd, Pdcd1, Sbf2, Phf8, Pycr2, Gpn3, Cdhr3, Sfmbt2, Kpna3, Rgs22, Trmt10a, Bag6, Dnajc13, Itm2a,
Nudt22, Sgf29, Bcl2l2, Dmpk, Or5k17, Syt8, Ppp2r1a, Iho1, Mymk, Nsd3, Prkcz, Brix1, Nup153, Akap14, Ndufb11, Fkbp11, Hck, Ift122, Anxa3, Panx2, L3mbtl3, Or2y1e, Nolc1, Pttg1, Enpp5,
Mta3, Pla2g15, Xrcc4, Thbd, Bdp1, Gal3st1, Gata1, Ate1, Pla2g5, Atp2c1, Ccr4, Wars2, Omp, B4galt5, Serpina11, Shmt1, Zfp69, Msantd3, Hat1, Zfp1, Tgm2, Filip1, Myod1, Rbm12b1, Col24a1,
Arhgap26, Relt, Plekhh3, Rhbdf1, Faxdc2, Mcemp1, Afg1l, Exoc5, Rab10, Abce1, Slc9b2, Alkbh1, Evi5, Thumpd3, Or2y12, Palm, Nat2, Trbv3, Selenos, Coa3, Pglyrp2, Snap23, Nudt5, Plscr3, Nicn1,
Il15, Atp13a3, Nt5dc3, Hnrnpd, Trhde, Pex12, Lctl, Fbxw10, Hk3, Lce1d, Glrx2, Hes7, Glt8d2, Gm10643, Prkrip1, Card19, Dxo, Rasgef1a, Skint10, Oscp1, Amn1, Prss51, Exd2, Hlcs, Mipep,
Rpl17, Lin9, Ccne2, Ap3d1, Trnau1ap, Tbx18, Psg17, Gm20458, Rer1, Psmb3, Golm1, Ca2, Tnfrsf1b, Ndufb6, Tor3a, Cfap97d1, Pygl, Herc4, Sms, Hoxc6, Susd1, Actr3b, Coasy, Mcmdc2, Brsk2,
Tssk6, Ndrg1, Septin1, Arv1, Gpx4, Or10g1b, Ubb, Zbtb2, Gins2, Lfng, Tgtp1, Entpd5, P2rx6, Dnajc10, Usp8, Lgi2, Tulp3, Gm28053, Zwilch, Rnase6, Klf7, Skp1, Rnf40, Clic4, R3hdm4,
Nr1h2, Csgalnact1, Zc3h15, Ift27, Atat1, Rnf19b, Clps, Zmynd12, Gm11175, Mtarc1, 1810065E05Rik, Atp5mj, Sumf1, Gucy1b1, Tmem144, Prr13, Rfng, Kdm4d, Arhgef18, Rictor, Masp1, Trmt2a, 4921504E06Rik, Far2, Csmd1,
Ttc29, Zfp11, Cers6, Grk4, Rbm43, Atp5f1d, Mrpl57, Art2b, Sdk2, Cyp1a2, Rcor3, Net1, Pdlim1, Ccdc178, Fbxo24, Drap1, Dnah10, Gm10300, Brd2, Myh13, Rad1, Kctd2, Pdcd4, Taf1c, Rpsa,
Mrm1, Rev1, Abhd14b, Fbxo9, Hand1, Adamts9, Fau, Gm37988, Med18, Osr1, Eif4g3, Armc6, Ndfip2, Acd, Zg16, Snx5, Ecsit, Gbf1, Mmachc, Arl6ip4, Myh14, Ssb, Bphl, Scube2, Naxe,
Prokr1, Nr0b2, Rc3h1, Grb2, Tmc4, Gm11733, Dtwd2, Casz1, Slc5a8, Atf6b, Med30, Sez6, Snap91, B3galnt1, Slc23a1, Nop2, Slc30a10, Creb3l1, Lix1l, Tgfa, Cfap210, Cep97, Jmjd4, Gm17304, Ifitm3,
Mapkapk2, Zfp473, Thoc7, Agrp, Cisd1, Ksr1, Zfp384, Mrpl45, Dcxr, Ophn1, Zfp935, Glod4, Utp20, Purb, Zfp446, Rnf166, Mrps30, Sarm1, Mosmo, Adam19, Ighv6-6, Mapk1ip1l, Akap1, Dag1, Zfp326,
Ufm1, Lrrc19, Fdxr, Ca8, Or7g34, Ahrr, Rsad2, Lman2l, Ecd, Arglu1, Lyg1, B3gnt3, Clcnka, Znhit2, Gfod2, Hsd17b11, D930048N14Rik, Akap7, Mmp25, Cspp1, Hoxb6, Slc25a34, Ggn, Pthlh, Senp5,
Kif20a, Kmt2e, Gm21083, Zic4, Timp4, Dennd1a, Pabir1, Cdkl4, Rag1, Tead3, Tmem70, Fbxl17, Kremen1, Ears2, Kif21b, Myc, Tgoln1, Ppp2r5a, Klhl35, 4933408J17Rik, Brwd1, Echdc1, Dmac2l, Gm5269, Ctps1,
Strc, Lif, 9230112D13Rik, Plekha7, Zfp58, Ociad1, Zfp84, Pih1d1, Vmn2r71, Muc15, Fbl, Zmiz2, Rffl, Hmmr, Pfdn4, Qki, Ap3m1, Adprh, Zfp503, Riiad1, Zfpl1, Fcer1g, Lrrc10b, Camkmt, Colec10,
Tmem67, Wnt5b, Pak4, Rab37, Entpd6, Taar7a, Hist1h2ap, Cyb5r1, Farp2, Mpp1, Zfp13, Nol10, Prps1l1, Igfals, Fam114a2, Or3a10, Qrfprl, Myo1a, Morn1, Inpp5a, Bmp2k, Gdf1, Kdm4b, Snx16, Trgv6,
Usp22, Klc4, Tmsb4x, Cldn5, Xkr6, Tmem247, Sp3, Prmt5, Ncor2, Kiaa0100, Ddhd2, Myt1, Fxr1, Cdyl, E4f1, Tanc2, Samd15, Krtap19-5, Tcf12, Pcdha6, Golt1b, Mib1, Kdm1a, Crebl2, Pmf1,
Laptm4a, Naif1, Taf6l, Rpl19, Rpp21, Efhc2, Fam13b, Zfp420, Krit1, Pars2, Serinc4, Chrnb3, Ceacam2, Flywch2, Tmem82, Cacna1c, Tufm, Adgrb3, Lst1, Mt-Cyb, Cd1d1, Alkbh6, Zswim7, Cst13, Prpf40a,
Cnr2, Hfm1, Marf1, Nkx1-1, Reck, Cimip2a, Tmem11, Lalba, Cib4, Fscn2, Parl, Hcn3, Cbr1, Mycbp2, Tanc1, Krt87, Flot2, Try4, Tirap, Lpcat3, Cdk2ap2, Acp5, Smtn, Arsk, Zfp268,
Mindy3, Cct4, Dbnl, Slc7a6, Polr3h, Ccdc54, Dagla, Mdn1, Astn2, Rnf13, Taf1, C130050O18Rik, Actl7a, Gns, Ushbp1, Kbtbd6, Alg6, Clec14a, Sprr2f, Tmem266, Slc25a22, Surf2, Tmem154, Abat, Slc2a8,
Mapkapk3, Cibar1, Slamf9, Tmem240, Vbp1, L1cam, Mocos, Mob1a, Mthfd1, Cyp2j13, Recql, Ido1, Mtf1, Gm20479, Mc3r, Krtap2-22, Gzmm, Psmd7, Tex101, Lrrc2, Lemd3, Gga3, Cenpq, Srsf11, Golga5,
Rsl1, Irx4, Ipo5, Ern2, Ero1b, Gstcd, Atad3a, Abca13, Polr2g, Exosc3, Cdkal1, Wdr12, Vwc2l, Otos, Slc45a3, Gls2, Tmem253, Cd96, Or9s27, Lcorl, Sp100, Zfp738, Top6bl, Taf1d, Pyroxd1,
Impact, Gm9949, Wdr6, Dusp19, Zbtb11, Aadat, Dap3, Insig1, Cfd, Slc25a36, Sh3tc1, Sap25, Dhx8, Sppl2c, Nme3, Col4a1, Adra1a, Mcc, Prr7, Gtf2a1, Pmfbp1, Gm20390, Cd244a, Chchd4, Chpf2,
Wdr25, Abhd4, Adcy1, Gfra1, Lrrc74a, Coro2b, Yod1, Ankrd26, Ift54, Egflam, Dcbld2, Dio2, Tprkb, Mapk11, Sumo3, Cela3b, Chst13, Card14, Col2a1, C8g, Tollip, Myo1c, Nectin2, Daam2, Lmnb1,
Hoxd9, Tiam2, Slc26a2, Cdc6, Surf4, Zcchc2, Nell1, Mak, Fcho2, Zfp608, Pon2, Lratd1, Lmnb2, Lrch1, Ckap5, Allc, Trp73, Cop1, Il21r, 4833439L19Rik, Vps8, Kifc5b, C1galt1, Irgm2, Esyt3,
Spryd3, Mafk, Prkcq, Ube2j1, Auts2, Mia3, Prkg1, Cacng4, Tspoap1, Pax8, Trim30d, Cdc42ep1, Rsph9, Lhx5, Xylb, Tomm5, Vma21, Zfp704, Ccdc138, Rrp1, Gas1, D630044L22Rik, Pm20d1, Slco2a1, Ebpl,
Lsmem1, Pabpn1l, Ranbp2, Vps33b, Pyroxd2, P2ry12, Raver1, Wipf2, Tasor, Chrm3, Smim17, Emp1, Gna11, Zswim6, Angptl1, Kdm4a, Cxcl10, Dmwd, Mecom, Ip6k2, Slc16a9, Krtap16-1, Slc27a3, Atp1a4, Smim29,
Ogfod2, Saxo1, Hbegf, Fyttd1, Cimap1b, Snrpb, Il22b, Scyl2, Cyp2t4, Ccdc180, Or6b6, Alg13, Or8s16, Coprs, Gm10382, Eml5, Elmo1, Adam30, Vps52, Dcaf17, Gas2l3, Rbm14, Opn5, A4galt, Oxld1,
Rbm6, Rps3, Or8c10, Sgk3, Cdkn1b, Arhgap18, Msh6, Hspa4l, Zfp119a, Ubxn10, Gins4, Gfm1, Fahd1, Qrfp, Pfn2, Arhgap32, Rps24, Poli, P2ry13, Pcbp4, Fcgrt, Rgsl1, Brk1, Myh7b, Nmbr,
Dixdc1, Dbh, Spag5, Pcgf5, Zap70, St6galnac3, Rnf113a1, Tfpi, Samd14, Usp13, P4ha2, Gask1b, Nufip1, Med28, Ephx2, Msi1, Hsp90aa1, Tph1, Prss32, Vps4b, Cacybp, Septin3, C1qa, Or6a2, Elob,
Plaat3, Phtf1, Nhs, Ptpn18, Riok3, Trp53i11, Smc4, Usp32, Nectin1, Vps53, Polr3gl, Gm20662, Ckap4, Cacna1a, Pkp2, Esrp2, Ift46, Ss18l2, Cercam, Chrd, Gtf3c6, Rfx5, Myh6, Shld2, Tardbp,
Dock4, Lhb, Pet100, Tec, Zbtb6, Thrap3, Wipf1, Dsn1, Tmpo, Ubr4, Pycard, Vps26b, Tnfrsf14, Exosc5, Eogt, Scd4, Dcp1b, Trbj2-1, Pitpnm2, Bmyc, Csta2, Traf3ip3, Mtif3, AU040320, Tomm7,
Tmem74, Napg, Ehbp1l1, Acap3, Cntnap5a, Dcaf13, Hes1, Fgd3, Col23a1, Adam11, Spindoc, Btg1, Nsmce1, Bmal2, Chmp6, Pramel30, Snai3, Wars1, Galnt9, Tpm1, Ash1l, Rasa4, Eeig2, Ccdc116, F8a,
Pard6a, Pacsin3, Eif3d, Zfp111, Gdf2, Slc51b, 4930444P10Rik, Rps7, Ndufb10, Tpgs1, Fastkd2, Nrxn3, Wiz, Dlat, Cfdp1, Map1b, Smim26, Ang, Ipcef1, Sdr9c7, Wnt6, Zmat5, Mrgpre, Arl1, Dusp5,
Zfp575, Rnpc3, Odf2l, Mapre1, Nop56, Lypla2, Mettl23, Zfp157, Zfp397, Itgb7, Eid2b, Prox2, Aldh18a1, Pdcd10, Son, Med12l, Mrpl15, Dctpp1, Mkrn1, Or8g26, Fhip1a, Mn1, Prrc2c, Rxylt1, Taf13,
Fnbp4, Has3, Uri1, Vcf2, Aco2, Exoc3, Psrc1, Tmem14c, Hs3st1, Gripap1, Zfp787, Plcz1, Cyp4f17, Pecr, Dbf4, Srp72, Ctsm, Aldh1a2, Taf10, Acox1, Pcdhb2, Kat8, Pkp1, Scn4a, Bend6,
Sphkap, Gm5113, R3hdm2, Sppl2a, Fosb, Ankrd63, Dcun1d2, Aurkaip1, Tbc1d14, Socs4, Hoxb5, Os9, Ly6g6f, Fads3, Fabp5, Wasf3, Lrrc8a, Coa4, Rab11fip4, Ctdp1, Topbp1, Ubr3, Gm29609, Ifi27l2a, Ccnd1,
Ppp3ca, Zfp169, Arhgef3, Mettl17, Dach1, Mro, Rimklb, Prmt6, Tcf7, Nicol1, Snap29, Cd24a, Bpifa6, Ca11, Hsd17b4, Drd4, Tdp1, Sco2, Emc2, Tnnt1, Cyp4f39, Aebp2, Fzd5, Il6, Cyp2s1,
Dlg4, Fam131b, H2bc22, Etfrf1, Slc35a2, Hltf, Gnb2, Btbd3, Aif1l, Ftsj3, Bclaf1, Dnah9, Nfatc2ip, Gfpt2, Rsrc2, Dnaaf4, Fgf2, Meioc, Or6b2b, Dhrs7b, Itprid2, Npl, Nucb1, Gsx1, Emcn,
Cnga3, Rab11a, Spin1, Cd164, Qser1, Nudt16, Gm10645, Cbr4, Smtnl2, Selenoi, Slc43a3, Exoc7, Il1rl2, Mettl25, Fbxo10, Ralgapa2, Gtf3c4, Il19, Ddit4l, Pde7b, Mogat2, Hells, Zfp202, Wdr18, Per3,
Gdf5, Or5ar1, Parp8, Timd5, Dennd6b, Plk4, Rint1, CN725425, Crxos, Or1n1b, Barhl1, Sack1d, Ralbp1, Iqcg, Arl6, Lztr1, Acan, Obox5, Gm16181, Mkx, Septin2, Stk10, Cdc16, Lman2, Crybg3,
Adgrf1, Evi2a, Gemin7, Manba, Vstm5, Vma22, Syce1, Neurl4, Pibf1, Tdrd12, Rps3a1, Cnot1, Cimap3, Cysrt1, Tspyl3, Cyb5r2, Hoxd10, Azgp1, Gen1, Phyhd1, Hps6, Prss43, Drc12, Atp6v1e2, Kiaa1522,
Klhl10, Dtx2, Ccdc126, H2bc27, Stim1, Nphp3, Impdh2, Zfp385c, Spata7, Bap1, Hoxc5, Ndufb4, Trav3-1, Zfp524, Efhd2, Cyrib, P2ry1, Insm1, Slc28a2, Ndufaf7, Slc35d2, Pate1, Trex1, Mtrf1, Dpp9,
Mroh8, Malsu1, Ung, Angpt4, Lyg2, Ank, Ppp1r14a, Cnot6l, Lap3, Alox5, Vmn2r1, Pet117, Agk, Trbv16, Sfn, Usf1, Cox7b2, Tff3, Atraid, Bicdl2, Meak7, Gm5089, Agap1, Glipr1l1, Mturn,
Tm4sf1, Slc6a16, Rpa1, Arhgap29, Tmem94, Dnaaf3, Rexo2, Smarca4, Ambp, Ndufs8, Calhm2, Emsy, Atp6v0d1, Gdi2, Ddx56, Dusp29, Tnfrsf11b, Mettl21c, Atp6ap1l, Serinc2, Ccsap, Ppib, Arid5b, Pecam1, Arap2,
Kbtbd8, Slc22a15, Ctdspl, Tpgs2, Hey2, Trank1, Got1, Tnfsf13b, Tcf24, Krtap10-34, Trpc6, Tmem9b, E030025P04Rik, Ulk1, Il5ra, Atp2b4, Zfp846, Eno3, Wbp11, Gm6658, Zfp410, Ifi202b, Clasp2, Kri1, Tomm70a,
Cyb5b, Nphs2, Oga, Chrna6, Trav14-1, Als2cl, Ttc7b, Slc35c1, Snx11, Elovl2, Cnpy1, Chchd5, Otx1, Lcn6, Ccdc186, Tctn3, Taco1, Stx6, Troap, Tlr6, Rps6kb2, Mip, Actr3, Fbxl18, Trmt112,
Zfp51, Pstk, Vmn2r82, Polr3e, Mrgprg, Hspb7, Krt80, Nek9, Zfyve1, Cry2, Prb1a, Kdm6a, Tm9sf2, Ccdc83, Fam187b, Plscr4, Marchf5, Cox5a, App, Arel1, Lsp1, Sash3, Smarca5, Ndor1, Camk2n2,
Caps2, Apoe, Ppm1j, Wnk1, Pvalb, Tgfbr2, Ccdc86, Scnn1a, Carmil1, Shd, Tmem86a, Dop1b, Rbm33, Klrb1b, Ndufaf3, Spats2, Fam220a, Itpka, Armc2, Srgn, Sash1, Aamdc, Myo3b, Dmtf1, Pigu,
H4c1, Mtch1, Cnn2, Btla, Zmym1, Srp19, Pnpla6, Tle4, Acvr1c, Aqp3, Cdc25c, Bcl2a1a, Zfp994, Itprip, Rims1, Cdh1, Trgj4, E030018B13Rik, Nsg1, Piga, Zdhhc19, Mrc2, Polr2f, Aspscr1, Tmem151b,
Stat6, Paqr6, Pcgf2, B2m, Ywhaq, Trav1, Defb47, Slc25a24, Seh1l, Gapvd1, Zfp558, Txndc17, Dym, Dmac1, Ccr5, Srm, Fbxl8, Ndufv1, Iws1, Gm14548, Ctdspl2, Rgs7bp, Gkap1, Lrrc3c, Gnptab,
Abca2, Synpr, Alkbh8, B3gnt5, Kif21a, Cyp2j11, Slc35b1, Phldb1, Nup155, Sesn1, Spmap2l, Sgce, Igdcc3, Fbxo22, Xpo7, Hsd17b13, Prkcsh, Prkce, Phf2, Eya2, Ccr1, Phldb2, Cetn3, Scfd1, Derl3,
Lta4h, Stard8, Il21, Dner, Aoc1l3, Tkt, Prkg2, Cadm4, Vmn1r171, Klk11, Pcx, Acp3, Taar9, Capza1, Krt42, Cntln, Zfp770, Sncaip, Bst1, Pdrg1, Vmn2r60, Sdk1, Defb30, Uprt, Rnf135,
Hmbox1, 3110070M22Rik, Tmem86b, Fetub, B3gat3, Ptchd1, Cip2a, Ptrhd1, Cxcl11, Zfp94, Trim12c, Ces1b, Me2, Tmbim6, Cnga1, Cnrip1, Myrip, Msl3l2, Mapk7, Ppp2r2c, Sdc4, Gfm2, Sohlh1, Miox, Psma2,
Zmynd19, Zranb3, Mpst, Or51b4, Arhgef39, Hus1, Zswim5, Khk, Slc15a4, Adsl, Lrriq4, Plk5, Tstd2, Fzd2, Psmc5, Kctd6, Tyro3, Crb1, Rnf208, Psmg4, Tfdp1, Ptger4, Rapgef4, Sertad2, Eomes,
Trmt9b, Gjd3, Zfp617, Usp19, Timcc, Cmc4, Smg6, Slc25a10, Gpr107, Pmm1, Asz1, Ankrd13d, Brsk1, Adam34l, Dlst, Spcs1, Gbp8, Gdpd1, Cdk5rap1, Zfp93, Ahnak, Smarcd2, Map3k14, Zfp563, Stard3,
Zcchc7, Tceanc2, Zbp1, Smarcc1, Arb2a, Cxxc4, Slbp, Odaph, Lsm10, Atxn2, Gpr137, Gm21915, Fbxo2, Crem, Cdca2, Fbxo5, Jmjd8, Prr18, Gjb4, Ift80, Cnnm2, Pilrb1, Btg4, Wwp2, Slc27a1,
Qtrt1, Gp5, Zfp160, Cd36, Ccdc88c, Morc2a, Rmnd5b, Abi1, Nrip3, Arrdc4, Nudt15, Hsf4, Tvp23b, Mtnd6, Defb36, Frmd8, Mag, Tekt3, Rplp2, Picalm, Tspear, Tbx2, Plcxd2, Abca3, Fmnl3,
Nedd4l, Ttbk2, Fntb, Nrg4, Leng9, Rnf4, Ppp4c, Tmem109, Gfra2, Gmfb, Dhrs9, Cenpi, Cep295, Xirp1, Krt79, Tnfsfm13, Cyfip2, Klrk1, Mib2, Depdc1a, Or10ak16, Gabarapl1, 1700020N01Rik, Peak1, Mbip,
Phb2, Mcm2, Dcp2, Armc3, Eif4g2, Acbd4, Lin7b, Or11i1, Kctd12b, Scgn, Trap1, Mageh1, Serpinb12, Nsmce3, Klf16, Ttll7, Xpo1, Sh3rf1, Slc12a6, Rad51b, Pias4, Aifm1, Dock7, Pigt, Rasl10a,
Tro, Fbxo6, Serpinf2, Abcb10, Nkx6-3, Or52n2c, Abhd2, Glipr2, Fryl, Pcdhgc4, Psmb2, Txn2, Snx18, Pop5, Pigs, Cib1, Cdh18, Tmed8, Bbs4, Rab27a, Rgl3, Map2, Skic2, Rarg, Dusp6,
Atg4d, Nudt6, Hps5, 1700003F12Rik, Sox14, Krt33b, Akr1b1, Trappc9, Atg16l1, Abhd17b, Cbx7, Scnn1b, Marchf3, Saxo2, Cysltr1, Trmt44, Mrgpra9, Tex54, Cdh3, Noa1, Myef2, Gsdma2, Cdc27, Fcer1a, H2bc12,
Ccdc159, Slc60a2c, Guca1a, Ppa2, Med13, Rnf24, Calcr, Zdhhc11, Tmem115, Aasdhppt, Pla2r1, Rpl36a, Nrp1, Dhtkd1, Asic4, Cetn4, Kcnu1, Pcsk4, 4933402J07Rik, Ormdl3, Tppp2, Tspan2, Rpl34, Hpcal4, Gm5475,
9930022D16Rik, Bcl2l15, Usp36, Zfp692, Ccl22, Arsa, Prpf19, Chst4, Usp2, Zbtb48, Rassf7, Btc, Gkn1, Trbv2, Prdx3, Tnnt3, Upk3bl, Arl2, Thumpd2, Blnk, Gata4, Dhdh, Ube2q1, Hoxb13, Rspo4,
Stk40, Stk11ip, Nr5a2, Bysl, Lmln, Taf1b, Ubp1, Dctn4, Rpl41, Esrp1, Il7, Tmem231, Atoh1, Ubxn8, Ednrb, Ewsr1, Cc2d1a, Tomm22, Sack1g, Ice1, Col6a4, Pla2g2a, Brd7, Mrps24, Phf1,
Pomp, Spdye4a, Kif18a, Pnliprp1, Gstm1, Cryge, D8Ertd738e, Zfp958, Ereg, Prok2, Zranb1, Ywhaz, Mtmr3, Tbl3, Plec, Aspm, Snap25, Gpr88, Zfp992, Lonp2, Nipal1, Nme2, Zfp871, Utp15, Hsp90ab1,
Prepl, Slc25a28, Gm10797, Crkl, Coq8a, Or1f12, Id3, Uqcrh, Ube4a, Nat14, Serpinb6b, Zbtb42, Wdr1, Cndp2, Exoc4, H1f0, Smpd2, Nlrp4e, Bpifb5, Flt3, Cpne8, Ank1, Pfkfb2, Llgl2, Tmem235,
Erich4, Pim2, Inpp4b, Mlxipl, Rwdd2a, Pla2g6, Col13a1, Ccdc191, Gcat, Gpr25, Brcc3, Mrpl3, D3Ertd751e, Pum2, Mospd2, Cxcl14, Coq9, Mcts2, P3h2, Rbm25, Flt1, Tk1, Mmp16, 9430015G10Rik, Mtcl3,
Grin3b, Mrps34, Med17, Ca9, Mrps2, Gfap, Gpbp1l1, Ing5, Gpx8, Coro7, Fbxo44, Ubl5, Arhgap24, Trib1, Lrrk2, Slc22a17, Plcg1, Ypel5, Dnajc28, Slc7a6os, Brinp3, Srsf3, Rnaseh2c, Kif22, B3gnt9,
Ralgps1, Mtg2, Epha7, H2az2, Tsg101, A630001G21Rik, Palmd, Stk25, Rcan3, Eid2, Mettl6, Sncb, Drc2, Cgrrf1, Clec4b2, Them5, Serpinb2, 4933424G06Rik, Mrps25, Pstpip1, 2310022A10Rik, Pip5k1c, Siah2, Slc25a30, Col7a1,
Ptpro, Gria3, Ptpn1, Kif13b, Rtraf, Lbx2, Rflnb, Mxi1, Dkc1, Mark1, Icosl, Csnk1g2, Tlr5, Nebl, Or6k6, Nek7, Ap1s2, H1f4, Snrnp25, Setbp1, Glcci1, Naa20, Ubac1, Cog7, Vwf,
Trim13, Vmn1r8, Tbx21, Smyd4, Lin7a, Gm16253, Rbm5, Cwc25, Igf1, Tigd3, Fer, Prr5l, Tmem170b, Gnat1, Ces2b, Sdad1, S100pbp, Traj29, Hoxb7, Btbd1, Rbm41, Prkci, Osbp2, Hexd, Rdh7,
Xrcc6, Itgb1bp2, Gm9903, Drg1, Prelp, Acadvl, Ccdc28a, Sh3yl1, Hlf, Cnih3, Mapk8ip1, Sspo, Utp18, Pnma1, Ephb4, Tm6sf1, Zc2hc1c, Fam167b, Ighv1-24, Arfrp1, Mcf2l, Incenp, Tefm, Eef1a2, Lgr5,
Map4k5, Garem1, Dlgap3, Arhgap10, Rasgrp1, Itga3, Ptprk, Svbp, Ndrg2, Fech, Gstp1, Igkc, U90926, Atmin, Il1rap, Dnajc30, Fzr1, Cr2, Immp2l, Cox14, Ciao2a, Mrps5, Zswim3, Liat1, Vill,
Ift38, Tmc2, Tmem88, Gnas, Nkap, Caskin2, Plb1, Pi4k2a, Srcin1, Pcyt1a, Itgav, Trub1, Usp12, Ccdc146, Ms4a6c, Hnrnpl, Fpr-rs4, 4930469K13Rik, Mapk3, Parvg, Prl7b1, Fa2h, Ajm1, Stk36, Trbv12-1,
Eml4, Imp3, Lama4, Ces1f, Acbd6, Spata31e2, Fam168a, Psmg2, Kncn, Hbq1b, Smpd4, Stfa2l1, Ndnf, Timm8a1, Ripply2, Rbfox3, Meiosin, Synpo2, Apold1, Ebf4, Srrm4, Lmod1, Rmi1, Crot, Il1a,
Efcab14, Cntn5, Hdac10, Ttc9b, Amt, Hes6, Ypel3, Mmp14, Atosa, Ube2m, Zfp975, Lcp1, Sra1, Cpsf7, Med20, Krtap1-4, Polr3k, Idi1, Scamp4, Hpgds, Dstyk, Ppme1, Mmut, Plscr1, Atp6v0e,
Bche, Uck2, Hsd3b7, Chst14, Smap1, Pcnx3, Cwc27, Npw, Tbx20, Cmklr1, Mthfd1l, Rxrg, Mettl15, Antxr2, Myo1f, Ets1, Thpo, BC029722, Gemin5, Tmem64, Ptbp3, Npr2, Hhat, Usp35, Pi4k2b,
Slc12a8, 2700049A03Rik, Trim34a, Cenpp, Ly6g5b, Prnp, Mvb12b, Zfp865, Rsbn1, Rnpep, Zcchc17, Lancl1, R3hcc1, Akap17b, Edem2, Man2a1, Actr1b, 3110021N24Rik, Zfp874b, Stap1, Lztfl1, Ccdc190, Yes1, Tesc, Osbpl2,
Hdac5, Cyld, Adss1, Slc28a3, Prps1, Prr14, Acr, Sbk3, Strn, Mars2, Fut10, Mrpl24, Gm4791, Nfatc3, Phospho1, Dpep2, Fam76b, Rpf2, Asns, Gpld1, Slc49a3, Or10ab5, Bean1, Gapdh, Klf10,
Hnrnpr, Coq8b, Atp5f1b, Otc, Gypa, Amer3, Klf3, Fdft1, Ccdc28b, Sod1, Rbm17, Orc2, Tlcd5, Ephx1, Tprn, Mageb3, Angptl2, Cdh24, Ccl3, Bop1, Pex14, Mrps9, Ilrun, Scn3b, Trav16,
Acbd7, Cnpy4, Trgv2, Ddn, Pde4a, Sprr5, Morn2, Slc25a40, Nfia, Arf3, Tnfrsf13b, Btg3, E2f5, Sgms2, Cuedc2, Lta, Tmem161b, Ntsr1, Acbd5, Arfgef2, Dnai3, Fktn, Mcpt8, Ddah2, Cym,
Camsap2, B4galt1, Zer1, Usp29, Mief2, Baz1b, Adcy9, Arl5b, E130208F15Rik, Dynlrb1, Hif3a, Tmem167, Kcnh4, Cmtm7, Vim, Gpsm2, Wdfy2, Smchd1, Mep1a, Telo2, Qars1, Kctd1, Vmn1r210, Itm2b, Ccp110,
Tfap2c, Ccdc82, Cyp4v3, Maea, Alg8, Togaram1, Mical2, Mcu, Calb2, Fam234a, Tmem69, Edaradd, Pepd, Srsf1, Map2k2, Mrpl52, E2f2, Mef2a, Azin2, Dzip3, Parp3, Spring1, Stmn4, Dock9, Maff,
Pole3, Zmym4, Arhgdib, Tyw3, Morc1, Rps15a, Npat, Zyg11b, Gapt, Lmo7, Eps8l1, Gatb, Plaa, Nedd1, Fam222b, Sass6, Ankrd10, Nme5, Eci3, Proz, Rnf6, Gla, Mapda, Pms2, Rtf1,
Gprasp3, Abcf3, Card10, M1ap, Hnf4a, Arhgef11, Mpc2, Ube2o, Wdr48, Dpy30, Reps1, Bhmt, Smim8, Gp1ba, Ccn6, Pih1d2, Or9s15, Ark2c, Kcnip1, Zfp687, Cyc1, Dnaaf11, Ppp2r3a, Htr2c, Nbas,
Mrpl47, Cd79a, Cd302, Lrrn3, Supt7l, Zfyve9, Neil2, Mgat4e, Tsga8, Mslnl, Wbp1, Ctc1, Srbd1, Wwox, Ints5, Brf1, Hspb2, Paf1, Heph, Wdfy3, Pla2g12a, Siae, Tm9sf3, Tpst1, Rpl4,
Cog1, Stum, Eef2kmt, Gpr63, Ubr5, Bola3, Sgpp1, Setmar, Rab35, Wdr83, Trmt11, Hras, Plcb1, Ighv1-74, Rps23, Fam168b, Gypc, Zdhhc23, Mep1b, Rptor, Kif4, Tob1, Cdv3, Them6, P2ry14,
Gmfg, Or2h15, Hrh3, Adh5, Prph, Tfpi2, Vps54, Mansc1, Rras2, Slc35e1, Drd1, Mmaa, Erich5, Unc45a, Ighv1-16, Lyset, Btaf1, Odr4, Gm10447, Nrgn, Ubap2, Nanp, Ighv1-12, Hapln4, Phf12,
2210016L21Rik, Ankrd37, Cdk5, Asgr2, Nol4, Slc29a1, Aspa, Smc2, P4ha1, Mlst8, Ccnl1, Tas2r105, Zfp316, Slc25a27, Ssbp4, Krr1, Cfap410, Cep95, Hgh1, Trappc2b, Casp7, Bmp6, Dhx36, Suv39h2, Celf1,
Zfp827, Rp9, Sos1, Slc24a4, Snrnp200, Zfp874a, Tmem53, Rap2b, Prdm15, Gpatch3, Zfp442, Ccl24, Arl14ep, Tac2, Gcsam, Magohb, Scly, Elf3, Ccdc66, Zmym5, Actl6b, Angel2, Rhoa, Lime1, Cep20,
Fbxo43, Fkbp3, Igkv2-137, Depdc5, Tex19.1, Treml4, Bmp1, Dpm1, Unc5cl, Slpi, Clns1a, Mcm3, Lrrc75b, Dnah17, Mfsd12, Uros, Wdr53, Wrap73, Vipr1, Ccdc32, 9130230L23Rik, Dnase2a, Cyp2j6, Apoc3, Nif3l1,
Tshz1, Dact1, Rab19, Cabp7, Prss47, Mex3c, Cd320, Slc18b1, Cd248, Extl1, Tbc1d25, Cd28, Bnipl, Mtdh, 2010109A12Rik, Icos, Cdh17, Mindy4, Tbcc, Tex10, Timeless, Inca1, Mcpt1, Trp53rkb, Gpat2,
Shfl, Gpr17, Tmem121, Cd47, Cimip5, Vps37c, Rsf1, Pate3, Dennd10, Odc1, Cables2, Ndst3, Mpz, Abcb9, Clcn3, Thsd1, Ccrl2, Or5ak4, Sack1h, Mrps27, Agl, Fez1, Kcnip2, Kash5, Isoc2a,
Crppa, Tcim, Atp6v1c1, Kcns1, Slc37a4, Trpm1, Mybpc2, Tuba1b, Rps19bp1, Zbtb37, Brd9, Clk1, Or5v1, Gja3, Mrm2, Gzmb, Eef1g, Casp1, Kdelr3, Gdf11, Yars2, Zfp101, Selp, Rce1, Mme,
Obscn, Ppan, Nup210, Pycr1, Plrg1, Ankrd24, Ubxn1, Odf2, Tmem273, Pnrc1, Slc13a5, Npr1, Rragc, Orai1, Wtap, Rnasek, Gm16503, Tecta, Rnf20, Actn3, Mrpl32, Eif2a, Ramp3, Fhit, Hps4,
Glud1, Zbtb4, Matn2, Fam89a, Higd1b, Gsdme, Cops9, Srpk1, Plekha6, Wapl, Rhoc, 2610028H24Rik, Mrps31, Swi5, Gdpgp1, Cox20, Map3k7cl, Nubp2, Vdac3, Adamts13, Zfp622, Kctd19, Med27, Fgd5, Tbc1d10c,
Fdx2, Prim1, Sfxn5, Ocm, Tmem119, Rassf2, Lars1, Or2t44, Rere, Fbxl20, Zfp277, Pphln1, Kmt5b, Ttc7, Tns1, Pla2g4a, Adam3, Coq7, Siglece, Txnrd2, Ccr2, Zfp644, Skint8, Tppp, Psmd4,
Sec22a, Nudt14, Smurf2, Sardh, Ube2d1, Uba7, Onecut1, Tnfsf8, Acot8, Stimate, Cep192, Cyb5rl, Chmp3, Smim19, Nutf2, Dcun1d3, Coxfa4l3, Plekhd1, Prr12, Snx1, Kif3a, Slc5a2, Efcab5, Extl3, Nkrf,
Snx9, Cnbd2, Armh3, Prpf38a, Frmd3, Chrna7, Dennd1c, Cmas, Spata19, Vsir, Ltbr, Klhl15, Ints9, Faf2, Rbck1, Or5h17, Foxl3, Folr1, Ttpa, Gimap5, Whamm, Acadl, Armcx5, Eya4, Patl2,
Gramd1a, Treml1, Rhpn1, Wdr46, Wfdc3, Gnpda2, Des, Abitram, Serpine2, Snx10, Spock1, Or13p8, Dnajb9, Cdhr1, Cope, Nyap1, Nalf2, Cbx5, Ccdc91, Dennd2d, Frat1, Pdgfra, Bbc3, Bet1, Nr1h4,
Bend4, Pglyrp4, Rpl14, Gpatch2l, Arpc1a, Hoxd4, Emid1, Dmrtc1a, Braf, Zfp985, Prpf3, Or11g26, Dock11, Krt13, Irak1, Csf2rb, Anks1b, Ptpn11, Sntg1, Polr1d, Ccdc88b, Nsmce4a, Nampt, Efhc1, Or5m9,
Dars2, Tedc2, Zfp740, Nt5e, Ankfy1, Nhej1, 6430550D23Rik, Ap1s3, Zfp128, Aatk, Itpkb, Cd109, Klra7, Slc6a5, Tmem80, Sema6b, Drg2, Selenow, Uqcr10, Tmem151a, Wdr89, Proser3, Pbrm1, Asah1, Msi2,
Hrh1, Rab11fip5, Zc3h14, Nectin3, Wnk2, Trav6-1, Mlf2, Arrdc1, Btd, Bag2, Neil1, Slc43a2, Apoc2, Fam120c, Rfc2, Ces2c, Cd200l1, Samd13, Or4c3, Pnn, Thap4, Clstn3, Smyd2, Kras, Limch1,
Rnf25, Atp6v0d2, Hinfp, Fam3b, Ccdc102a, Pcsk7, Psg16, Pls1, Zfp950, Hmgcs1, Vmn1r203, Syap1, Tmem198, Dnajb3, Nop9, Map1lc3a, Ms4a6d, Chadl, Map7d2, Ist1, Zfp458, Rps29, Fam8a1, Fbxl4, Capsl,
D7Ertd443e, Borcs7, Cenpf, Shcbp1, Habp2, Or9a4, Fchsd2, Papolg, Ap4b1, Plaat1, Casd1, Cfap54, Vwa5b2, Slmap, Npepps, Ccnt1, Akr1a1, Bak1, Efna3, Bmal1, Rfx1, Ror1, Exosc2, Parg, Gucy1a1,
Sec31a, Mplkip, Il2rb, Cbln1, Paxbp1, Klf11, Kbtbd7, Tango2, Btbd6, Atp13a5, Cyp1a1, Nkiras1, Rab8b, Nuf2, Pabpc1, Armc8, Ltv1, Trp53bp2, Ube2v1, Naa50, Cyth3, Atp8b2, Faxc, Pex5l, Rdh1
